# Formation of Senescence-Associated Heterochromatin Foci (SAHF)

Organism: Homo sapiens
Source: Harmonizome dataset Reactome Pathways 2024
Set type: pathway
Association: protein-pathway associations from curated pathways
Measurement: association by literature curation

Genes (17):
- ASF1A (anti-silencing function 1A histone chaperone)
- CABIN1 (calcineurin binding protein 1)
- CDKN1A (cyclin dependent kinase inhibitor 1A)
- EP400 (E1A binding protein p400)
- H1-0 (H1.0 linker histone)
- H1-1 (H1.1 linker histone, cluster member)
- H1-2 (H1.2 linker histone, cluster member)
- H1-3 (H1.3 linker histone, cluster member)
- H1-4 (H1.4 linker histone, cluster member)
- H1-5 (H1.5 linker histone, cluster member)
- HIRA (histone cell cycle regulator)
- HMGA1 (high mobility group AT-hook 1)
- HMGA2 (high mobility group AT-hook 2)
- LMNB1 (lamin B1)
- RB1 (RB transcriptional corepressor 1)
- TP53 (tumor protein p53)
- UBN1 (ubinuclein 1)

Link: https://reactome.org/PathwayBrowser/#/R-HSA-2559584
